microRNA set: GO0032968 positive regulation of transcription elongation from rna polymerase ii promoter
Species: Homo sapiens
Database: miEAA, miRWalk GO mature

microRNAs (38):
hsa-miR-93-3p, hsa-miR-128-3p, hsa-miR-149-5p, hsa-miR-20a-5p, hsa-miR-361-5p, hsa-miR-424-5p, hsa-miR-30c-5p, hsa-miR-92b-3p, hsa-miR-155-5p, hsa-miR-320a-3p, hsa-miR-196b-5p, hsa-let-7c-5p, hsa-miR-935, hsa-miR-484, hsa-miR-16-5p, hsa-miR-455-3p, hsa-miR-93-5p, hsa-miR-181a-5p, hsa-miR-324-3p, hsa-miR-26a-5p, hsa-miR-101-3p, hsa-miR-2110, hsa-miR-877-3p, hsa-miR-24-3p, hsa-miR-23b-3p,
hsa-miR-34a-5p, hsa-miR-26b-5p, hsa-miR-1301-3p, hsa-miR-497-5p, hsa-miR-92a-3p, hsa-miR-1229-3p, hsa-miR-100-5p, hsa-miR-19b-3p, hsa-miR-615-3p, hsa-miR-1226-3p, hsa-miR-1296-5p, hsa-let-7b-5p, hsa-miR-221-3p
